Organism: Homo sapiens
Source: Enrichr
Each entry lists genes read from a pathway figure of a published paper.

PMC5115734 F1: FECH, ALAD, UROD, UROS, CPOX, PPOX
PMC5115734 F5: C5, FECH, ALAD, UROD, UROS, TCN1, CPOX
PMC5115891 F3: HES7, NOTCH1, JUN, AKT2, HES1, GLI2, MTOR
PMC7729760 F1: ATG101, PLP2, TSC2, ULK1, TSC1, MTOR, ATG13
PMC5116860 F3: PKD1, PBK, PTEN, EIF4E, MTOR, PKD2
PMC7312468 F1: NRAS, NF1, PTEN, BRAF, EIF4E, MTOR
PMC5118085 F1: NOTCH3, NOTCH4, NOTCH1, NOTCH2, ADAM10
PMC5119498 F1: RHEB, MLST8, TFEB, TSC2, ULK1, TSC1, MTOR
PMC5119679 F1: CBS, TRPV6, TRPV3, MSC, TRPM4, RUNX2
PMC5120213 F1: CASP8, CASP9, CASP10, BAX, CASP3, MSC, BID, ATR
PMC2908766 F2: GSK3B, BAD, CD28, PDK1, MTOR
PMC5123406 F1: BRD4, RAD51, ATM, BPI, ATR
PMC5123939 F2: MYD88, NEK7, NLRP3, FADD, RIPK1, TLR4
PMC5125891 F3: XIAP, FAS, TRADD, BAX, FADD, TNF, BID
PMC5127022 F3: ELF3, MAVS, TIA1, BAX, IRGM2, GOPC, IRGM, ATG12
PMC5127716 F4: SYK, CARD9, BCL10, NLRP3, PLCG2, MALT1
PMC5127718 F2: OSTM1, RHEB, TFEB, MITF, M6PR
PMC5128196 F1: REST, SIN3A, MSN, LIPI, BAX, CASP3, TAF4, SOD2
PMC524028 F2: RHEB, RPS6, TSC2, TSC1, PDK1, EIF4E
PMC5129708 F7: UGP2, SPP2, PGM3, SPP1, PGM2, SHD, PGM1
PMC5130074 F1: SRC, BAD, FYN, SHB, CDC42
PMC5130266 F10: SMAD3, HDAC5, SMAD2, HDAC4, CCN2
PMC5089941 F1: POMC, NPY, MC4R, TRH, CRH, CCK, AGRP, PYY
PMC5132145 F4: FERMT2, APC, TRIO, ABL1, EPN1, MTM1, TIAM1, CDC42
PMC5133582 F7: ACD, ACE, SCIN, DAP, GBA1, SLA
PMC5133678 F14: DFFB, CLSPN, SATB1, LMNB1, HMGB1, HMGB2
PMC3405730 F2: TF, IL2RA, TRF, IL2RB, GRB2, JAK3, JAK1
PMC7956893 F2: JUN, PPL, MTOR, EIF2A, ATF4
PMC5133817 F1: TLR2, MYD88, STAT3, BAX, IRAK4, MTOR, TLR4
PMC5134126 F1: SMAD3, SMAD2, SMAD4, TRAF6, FOS, NFATC1
PMC5134418 F2: CYP2C9, CYP2B6, CYP2D6, CYP3A4, CYP2C19
PMC6952772 F8: SMAD3, COL1A1, SMAD2, SMAD4, SMAD7
PMC5134889 F2: ZAP70, LCK, PLCG1, ITK, LAT
PMC5135332 SF6: ATIC, PFAS, GARS1, ADSL, PPAT
PMC5135597 F1: IFITM3, VAPA, OSBP, LDLR, CH25H
PMC5135602 F1: BMP4, CPT1A, JAG2, IL6, IFNG, PDK4, FABP1
PMC2651582 F1: CPT1A, FASN, PDK1, HK1, HK2
PMC5136711 F1: CASP9, DIABLO, FAS, BAX, CASP3, FADD
PMC5137220 F1: APC, LRP6, LRP5, PTEN, MTOR
PMC5137585 F2: IRS1, IRS2, PTEN, PDK1, MTOR

Collection: PFOCR Pathways 2023
